Organism: Macaca mulatta
Source: Gene Ontology annotations
Aspect: cellular component
Evidence codes: IBA biological aspect of ancestor; IEA electronic annotation

Genes annotated directly (2):
- BACC1 (BPTF associated chromatin complex component 1): part of, IBA
- BPTF (bromodomain PHD finger transcription factor): part of, IEA; IBA

Genes annotated directly: part of, IEA (4):
HMGXB4 RBBP7 SMARCA1 SMARCA5

GO term: NURF complex
An ISWI complex that contains an ATPase subunit of the ISWI family (SNF2L in mammals), a NURF301 homolog (BPTF in humans), and additional subunits, though the composition of these additional subunits varies slightly with species. NURF is involved in regulation of transcription from TRNA polymerase II promoters.
Identifier: GO:0016589
Synonyms: nucleosome remodeling factor complex
Parent terms: is a ISWI-type complex
